Organism: Homo sapiens
Source: ChEA3 tissue library, heart
Content: genes co-expressed with the factor in samples of this tissue

Co-expressed genes (300):
NDUFA11, THAP4, IDH3G, JMJD7, ZNF865, MRPL2, MCRS1, HINT2, PMPCA, PTGES2, MRPL38, SLC25A11, TMEM186, FIZ1, VEGFB, TMEM205, TAFAZZIN, HACL2, MPND, NUDT16L1, SNRNP25, MRPS18A, MRPL54, EIF3K, TMEM203,
NDUFS8, SDR39U1, R3HCC1, RPP25L, NDUFB11, NRTN, FXYD1, RANGRF, NDUFB8, MRPL27, POLR2I, LRRC20, SNAPIN, BCS1L, DCXR, FBXW4, ELP5, EBP, FPGS, COA3, RAB11B, EIF2B5, SNRPC, MRPL20, MRPL34,
PPIF, USF2, ATG4D, CCDC106, MIGA2, SLC35A4, DPP7, EEFSEC, DNAJC30, METTL25B, DMAC2, ERCC1, GTPBP6, AURKAIP1, ACTR1B, ECHS1, MRPL12, ATP5MC2, ASPSCR1, UBL7, EMC6, INPP5J, HIGD2A, NDUFA13, SURF1,
ST3GAL3, ZNF768, SGTA, TOMM40L, BAG1, BCAT2, NDUFB9, MRPL16, SGCA, COX4I1, DDX28, TMEM201, DHPS, CHMP2A, SLC67A1, FBXL15, ARAF, NDUFS2, C6orf136, TLE2, ATP5F1D, VPS28, ICAM3, DNPEP, BCL7B,
DCTN3, FASTK, TIMM44, MSRA, CUEDC2, PSMC3, CLPP, PSMB10, CRIP2, MDH2, SIRT3, NDUFA8, POLR3GL, RSAD1, ZNF358, SELENOW, ASB13, NDUFC1, PREB, PRADC1, POMGNT2, LSM10, IVD, NOSIP, ATP5MC1,
THRA, SYNDIG1, UBL4A, POLD2, TMEM120A, COX14, PARL, C3orf18, DMPK, BABAM1, LIN7B, PANK4, NDUFAF3, UCKL1, ENDOG, RNF208, TSFM, ZNF511, MRPS24, HSD17B10, ROGDI, NAXE, PLPP7, MRPS26, C16orf86,
MRPS18B, HAX1, ENTPD6, NDUFB10, MAF1, NAXD, SERP2, RILP, CIAO2B, SERPINB6, DOK7, PPP5C, EEF1A2, PACSIN3, BSG, A4GALT, PNMT, FAHD2B, PSMC5, CCDC107, NR0B2, TFEB, TMEM187, RTL8C, URM1,
CHCHD2, FLOT1, MRPL24, NUDT8, SF3B5, ZNF853, PCBD1, NDUFB7, BORCS6, TMEM109, DDT, GPKOW, TARS2, MRPL41, DYNLRB1, CCDC85B, NDUFS3, MARCHF9, APOO, CHCHD10, TEF, ULK3, BCKDK, SLC25A28, FOXO4,
HDAC11, LAMTOR1, CYC1, MAP1LC3A, SIGIRR, SPSB3, TUSC2, FAM3A, TIMM10, NDUFAF8, PEBP1, FBXW5, SYNGR1, ST6GALNAC4, MED25, DUSP22, FASTKD4, GSK3A, VAMP2, SPATA24, UQCC4, MRPL28, LAMTOR4, PIGT, PSMB6,
SCN1B, MCAT, TBC1D25, AIP, NDUFS5, FBRSL1, NINJ1, COX8A, BANF1, RNF5, SRF, AIMP2, MARCHF2, PTP4A3, WDR83OS, COX6B1, ISOC2, SFXN4, WDR45, PITHD1, NDUFA7, ACOT8, DOHH, CRAT, TACO1,
GATB, COX5A, ATP5PO, AGPAT2, TLE5, PFDN6, MRPL21, FAM50B, ATP5ME, PFDN1, LRPAP1, UBL5, TOM1, PROB1, COQ6, RGL2, ZFTRAF1, MRPL43, CUEDC1, OXLD1, FKBP2, MRPS12, FAHD2CP, DTNBP1, ACADS,
ADCK1, GCDH, USE1, HDHD5, THAP11, ECSIT, TUFM, RING1, YJU2B, ABHD14A, CMC4, ZBTB42, UQCRFS1, PIN1, C19orf53, SAT2, COXFA4, GLI4, CDK11B, CCDC22, DTX3, B3GALT4, ATP5MF, CTDSP1, ADORA1

Transcription factor: ZNF784 (zinc finger protein 784)
